increased osteosarcoma incidence
Rattus norvegicus, Rat Genome Database, Mammalian Phenotype annotations

greater than the expected number of a malignant neoplasm derived form mesenchymal stem cells, osteoblasts or osteocytes, occurring in a specific population in a given time period; osteosarcoma is a highly invasive and destructive tumor rising in the skeleton with osteoid and immature woven bone

Identifier: MP:0003789
Parent terms: is a increased sarcoma incidence; is a increased skeletal tumor incidence

Genes whose perturbation gives this phenotype (1):
- Cited2 (Cbp/p300 interacting transactivator with ED-rich tail 2): PMID:19825367
